# regulation of cell diameter

Organism: Mus musculus
Source: Gene Ontology annotations
Aspect: biological process
Evidence codes: IEA electronic annotation; ISO sequence orthology

Any process that modulates the diameter of a cell, the length of a line segment that crosses through the center of a circular section through a cell.

Genes annotated directly (1):
- Plek (pleckstrin): involved in, IEA; ISO

Identifier: GO:0060305
Parent terms: is a regulation of cell size
